# mitotic DNA replication leading strand elongation

Organism: Schizosaccharomyces pombe
Source: Gene Ontology annotations
Aspect: biological process
Evidence codes: IMP mutant phenotype; ISO sequence orthology; NAS non-traceable author statement

Any leading strand elongation that is involved in mitotic cell cycle DNA replication.

Genes annotated directly (3):
- cdc1 (DNA-directed DNA polymerase delta subunit Cdc1): involved in, NAS
- cdc20 (DNA polymerase epsilon catalytic subunit Cdc20): involved in, IMP PMID:22144917; IMP PMID:25664722
- cdc27 (DNA polymerase delta subunit Cdc27): involved in, NAS

Genes annotated directly: involved in, ISO (5):
- rfc2 (DNA replication factor C complex subunit Rfc2)
- rfc4 (DNA replication factor C complex subunit Rfc4)
- rfc3 (DNA replication factor C complex subunit Rfc3)
- rfc1 (DNA replication factor C complex subunit Rfc1)
- pcn1 (DNA polymerase delta processivity factor)

Identifier: GO:1903460
Synonyms: leading strand elongation involved in DNA replication involved in S phase involved in mitotic cell cycle; leading strand elongation involved in DNA replication involved in S-phase involved in mitotic cell cycle; leading strand elongation involved in mitotic DNA replication; leading strand elongation involved in mitotic nuclear cell cycle DNA replication
Parent terms: is a leading strand elongation; is a DNA strand elongation involved in mitotic DNA replication
